Organism: Homo sapiens
Source: DSigDB
Evidence: PubChem bioassay activity

Targets (2):
- GFER (growth factor, augmenter of liver regeneration): AC50_uM 0.778 uM
- RAB9A (RAB9A, member RAS oncogene family): Potency 3.1623 uM

Compound: Pterostilbene
